Nephrogenesis
Homo sapiens, Harmonizome dataset WikiPathways Pathways 2024

Link: https://www.wikipathways.org/pathways/WP5052.html
Set type: pathway
Association: protein-pathway associations from curated pathways
Measurement: association by literature curation

Genes (18):
- ALDH1A2 (aldehyde dehydrogenase 1 family member A2)
- BMP7 (bone morphogenetic protein 7)
- FGF20 (fibroblast growth factor 20)
- FGF8 (fibroblast growth factor 8)
- FOXD1 (forkhead box D1)
- GREB1L (GREB1 like retinoic acid receptor coactivator)
- JAG1 (jagged canonical Notch ligand 1)
- MEIS1 (Meis homeobox 1)
- NOTCH2 (notch receptor 2)
- OSR1 (odd-skipped related transcription factor 1)
- PAX2 (paired box 2)
- RSPO1 (R-spondin 1)
- RSPO3 (R-spondin 3)
- SIX2 (SIX homeobox 2)
- TCF21 (transcription factor 21)
- WNT3A (Wnt family member 3A)
- WNT4 (Wnt family member 4)
- WNT9B (Wnt family member 9B)
